Factor: Isl1 (ISL1 transcription factor, LIM/homeodomain)
Species: Mus musculus
Database: ChIP-Atlas target genes
Method: ChIP-seq peaks within 1 kb of the transcription start site, averaged over public experiments; at most 1,000 genes are listed

Genes ranked by mean peak score (1000):
Mcf2, Gm4791, Alkbh5, Asf1b, Frmd4a, Sipa1l1, Nhsl1, Zfp879, Eml1, Ypel1, Lix1, Trex1, Oasl1, Atg4c, Zfp608, Arid1a, Rasl11a, Knl1, Kdm4c, Gnat2, Irag2, Lmo3, Tagln3, Slc25a25, Pkdcc,
Prkab1, Slc10a4, Mpp4, Pdlim3, 1600014C23Rik, Atxn7l2, Zcrb1, Pphln1, Usp1, Cenpu, Gm5165, Asmt, Gm51425, Zfp991, Ubiad1, Sytl2, Uts2b, Arhgap36, Impdh2, Rgs8, Zkscan1, Cdh12, Sema6d, Zfp516, Tyro3,
Neurod1, Ints4, Dusp23, Zfp473, Vrk3, Rpl22, Nfatc4, Zfp960, Akr1b1, Pgk1, Lmo1, Arid4a, Spp2, Scml4, Rap2b, Atp6v0a1, Zfp3, Cul2, Cbx5, Pxk, Plekhg2, Ndufaf4, Nol4, Mpzl1, Lpar6,
Bsx, Ubap1l, Zmat4, Wee2, Gm14325, Ints10, Proser1, Nhlrc3, Kifc3, Zeb2, H2bc8, H2ac8, Tmco5a, Zfp97, Raly, Tbc1d9, Gm38396, Acbd5, Haspin, Mfap3l, Timm9, Rbfox2, Fut10, Zzef1, Cyb5d2,
Trp53bp1, Ppm1l, Zfp931, Adk, Gm14410, Pop4, 2700049A03Rik, Septin11, Zfp668, Cdc50c, Gipc1, Zfp524, Fiz1, Tdg, Tjp3, Eml2, Cipc, Sh3gl1, Mest, Zfyve26, Rad51b, Sema6b, Zfp869, Bmf, Zfp984,
Cmc2, Cenpn, Ttc32, Dpf2, Oga, Taf15, Pierce2, Lrp2bp, Tex2, Spring1, Rnft2, Nf1, Sod2, Magi1, Btla, Ttc23, Hdgf, Sbk1, Washc1, Raph1, Wwox, Pde4b, Apbb1, Rap2a, Por,
Zbtb18, Uros, Krt222, Phc1, Fbxw2, Flcn, Prkci, Map7d1, Arhgef33, Lrpprc, Atg2a, Rexo1, Pip5k1c, Asah1, Atl2, Uqcrh, Lrrc41, Uchl3, Riok2, Rdm1, Zfp980, Lama2, Kdsr, Tmem132a, Cnpy1,
Akirin1, Dut, Zmiz1, Tnks2, Polr1g, Sash1, Bccip, Nfkbiz, Abhd16a, Zbtb22, Inava, Rgmb, Mnt, Zfp521, Zfhx4, Zfp317, Smc3, Neurog2, Mageh1, Dennd11, Oxr1, Apbb2, Atf6, Eps15, Cdca7,
Tamm41, Ptgr2, Pxmp4, Coa8, Bag5, Eed, Gm6710, Gm14391, Atxn7l1, Myl12a, Iqch, Aagab, Tcp11l2, Ncam1, Fgd4, Acp3, Eef1akmt1, Riok3, Sspn, Nudt9, Tmem198b, Fmc1, Txndc2, Sh3glb2, Ss18,
Atg12, Ap3s1, Noct, Slc35b1, Gm14326, Casz1, Nmral1, Ndufb1, Rab5b, Prkdc, Mcm4, Serpinh1, Zdhhc16, Exosc1, Myo1b, Bambi, Mpp2, Prpf40a, Anapc15, Rnasek, Efna1, Prtg, Sgms1, Dot1l, Ranbp9,
Tpbg, Has2, Med6, Rita1, Ddx54, Ostc, Armh3, Scamp1, Stxbp1, Shb, Radil, Ppp6r3, Fam53c, Etl4, Atp5mg, Hdac2, BC005537, Tnpo1, H3c6, Ppia, Cpsf2, Fbxo31, Kansl3, Myt1, Aff4,
Tigd5, Eef1d, Ckap2, Chd7, Arhgap11a, Galnt10, Trappc9, Akt2, Nr6a1, Erdr1x, Pik3r3, Coasy, Acadl, 2210418O10Rik, Mro, Plekhm1, Mxi1, Tada3, Arpc4, Zfp981, Ppp2r3a, Cdh20, Ncoa4, Xrcc6, Desi1,
Zfp982, Lamb2, Zfp335, Rln3, Cebpa, Hyal2, Esyt1, Arrdc4, Znhit3, Atrnl1, Ccng1, Harbi1, Atg13, Trim24, Uchl1, Xxylt1, Bmal1, Tst, Sorbs2, Mpst, Foxp1, Ndst2, Zfp609, Chmp6, Dnajc16,
Gm14296, Nol8, Cenpp, Gatad1, Swsap1, Fam149a, Kmt2c, Ephb2, Uqcc3, Mageb3, Ctdspl2, Psip1, Iqsec1, Cyp2j12, Dnajc14, Vax1, Nup85, Ssbp2, Cited2, Kctd16, Armc3, H4c18, Epha7, Prps1, Foxk1,
Setd1a, Rcan1, Thap4, Chmp1b, 2310033P09Rik, Ift70b, Inip, Mlst8, Frat2, Syt7, Zfp946, Angpt2, Zfp536, H4c14, Tsen54, Tdp1, Myh3, Efcab11, Ppp1r9b, Zfp219, Myo10, Zcchc24, Dennd4a, Ptpn3, Sfi1,
Slbp, Gm6712, Cmss1, Pcbp4, Ccdc107, Marf1, Itprip, Lig3, Urod, Hectd3, Zfp944, Zfp758, Fus, Usp12, Fcor, Eif4e1b, Ccdc85c, Rbms2, Zfp943, Zfp942, H4f16, H4c17, Slain1, Tcf3, Cln8,
Resf1, Ankrd50, Fchsd2, Prickle1, Idh1, Pitx1, Fbxo8, Cep44, Blcap, Slc12a5, Cep120, Tmem176b, Tmem176a, Tmem260, Cdv3, Bcl6, Rgl2, Hspa9, Ccdc12, AW549877, Mgrn1, Ap3m2, Phf14, Coxfa4, Cdca7l,
Prdm15, Gdap1, Them6, Gm11837, Usp2, Adgrl1, Cyyr1, Pcsk5, Zmym4, Mad1l1, Sart3, Iscu, Dab2ip, Naf1, Dpp9, D7Ertd443e, Helt, Mrps28, Madd, Nup93, Ppat, Paics, Hspa8, Ino80, Bhlhe22,
Spns1, Spry1, Ptprz1, Fbxl14, Rapgef6, Zfp867, Galc, 1700008O03Rik, Rbpj, Ssrp1, Fbxo33, Cenpt, Scyl1, Atg101, H3c11, Ube2b, Dedd2, Wasf2, Arid3a, Tcerg1, Eef1a1, Igf1r, Lnpep, Trabd, Cibar2,
Gpx8, Rpia, Slc9a9, Tcf7l2, Mfap2, St6galnac6, Ush2a, Fbxo16, Dynlt2a2, Dynlt2a3, Colgalt1, Dohh, Mfsd12, Laptm4b, Satb1, Skic3, Arsk, Afmid, Loxl1, Insr, Supv3l1, Cradd, Rdh11, Cyth1, Leng8,
Tesk2, Fgfr2, Cnot1, Eif3h, Usp3, Kdm1a, Rbm25, Phf12, Wdr95, Abca4, Tbr1, Fzd2, Rprd2, Bcar3, Tbc1d17, Akt1s1, Adar, Rps12, C2cd5, 1110032F04Rik, Tspan4, Polr2l, Zfp260, Flywch1, Adgra2,
Ptges2, Eif3f, Tcte3, Snrpc, Rufy3, Tcea1, Myl12b, Ubr5, Mcoln1, Inafm2, Ankrd13a, Chmp5, Bag1, Selenos, Ogfod2, Tdrkh, Otub2, Fgf9, Lrr1, Commd4, Capns1, Eif3b, Epb41l3, Stam2, Prr14,
Sall1, Cry1, Pnn, Vps36, Robo1, Pigm, Scg2, Rbbp5, Nfyc, Sall4, Rpn2, Mroh8, Arap2, Afg2a, Nudt6, Taf3, Clasp2, Fam167a, Aldh4a1, Bscl2, Stk38, Tspyl2, Sox4, Ermard, Wasf1,
Cdc40, Inppl1, Dct, Riox1, Ctbp1, Rsph4a, Lrrc32, Heatr5a, Camsap2, Lemd2, Phc2, Uba1, Cox7a2l, Zfp408, Large1, Pde8a, G2e3, Dgat2, Mpc2, Dcaf6, Gspt1, Zfp763, Steep1, Pls1, Bzw2,
Ankmy2, Rptor, Celf3, Ermardl2, Morf4l1b, Poglut3, Frat1, Nme7, Blzf1, Cdt1, Acyp1, Yars1, S100pbp, Hint2, Rsrc2, Kntc1, Rnf5, Ubxn4, Cntnap2, H4c3, D3Ertd751e, Spdye4b, Rbak, Dcaf15, Stx12,
Upf2, Zmynd11, Zfp945, Osgin2, Pdzrn3, Zfand3, Nfatc3, Zranb1, Dnaaf10, Pno1, Pdha1, Unc13b, Pradc1, Cct7, Lsm5, Srpk2, Spred2, Nphp4, Kcnab2, Zfp385b, H4c11, Dusp10, 1700056E22Rik, Ptcd1, Fabp7,
Cpsf4, Tpra1, Neo1, Fbxo11, Bloc1s3, Grb2, Ephb3, P3h4, Samd9l, a, Wwp1, Vps52, Runx1t1, Rps18, Drap1, AI837181, Rcor1, 4930550C14Rik, Ss18l1, Spred3, Psma7, Ggn, Epha3, Ermardl1, Dbn1,
Ubc, Fkbp10, Smarcd2, Dus3l, Osbpl3, Atg16l2, Dnai3, Ube2i, Taf9, Rad17, Ak6, Nedd8, Gmpr2, Rundc1, Ptges3l, Gpank1, Csnk2b, Zbtb11, Dctn1, Zfp395, Gramd1b, Vangl2, Sptbn1, Nkain3, Rsu1,
Klf6, Fam222b, Pclo, Cdk11b, Isy1, Bco1, Tet1, M1ap, Nras, Filip1, Tk1, Tob1, Cux1, Lrrc9, Selenow, Ascc3, Trafd1, Ufm1, Crebzf, Snph, Hdac5, Fam161a, Kcnj16, Tcf12, Hadhb,
Hadha, Dolpp1, Dnmbp, Retsat, Elmod3, H2-T23, Gbp2, Kcnab1, Snrnp35, Plcb3, Nt5c3, Hexim2, Sgcz, Schip1, Ltbp4, Fos, Trappc6a, Polr2m, Noc2l, 2510009E07Rik, Pacrgl, Tmem167b, Ambra1, Hesx1, Slc19a3,
Tsku, Erlec1, Asb3, Pdcd5, Atosa, Bod1l, Psat1, Lrrc28, Agk, Sema6a, Cnot6, Zfp182, Kif3b, Med25, Larp4, Tuba1b, Cdyl, Chodl, Pdk2, H4c12, Pex16, Vdac2, Pkia, Cnih4, Tbc1d5,
Tcp11, Osbpl5, Uvrag, Abcd3, Fgf12, Bms1, Derl1, Vat1l, Zfp952, Cds2, Tut7, Elavl2, Celsr3, Slc25a1, Eif2ak3, Paxip1, Frmd6, Caprin1, Mia2, Gtpbp3, Gpc6, Mrpl22, Lin28b, Gm3667, Gm2007,
Cactin, Palb2, Dctn5, Cwf19l2, Rbm18, Mrrf, Lpin1, Arx, Zc3h12c, Pcnx3, Map3k11, Ptcd3, Polr1a, Elmo2, Ubr2, Zfp985, Shroom3, Iapp, Tdrd3, Gli1, Slc10a7, Rbmxl1, Pusl1, Acap3, Optn,
Imp4, Vma22, Lrrc4c, Phlpp1, Notch3, Gnas, Adam12, Cdc23, Dnajb12, Tfe3, Mllt6, Mrpl42, Polr2a, Gse1, Rad51ap1, Ferry3, Sacs, Ash2l, Rhbdd3, Gorab, Ewsr1, Sertad2, Insig1, Wdr44, Cwc22,
Ctbp2, Rad23b, Neu1, Cep57, Cecr2, Wwc1, Ttll7, Amotl1, Rbm43, Dcaf11, Rpl38, Bcl9l, Ppp2r5b, Klhl17, Zfp534, Psmd3, Asb7, Dusp4, Dhrs3, Palld, Ergic3, 6430550D23Rik, Jmjd1c, Ppp1r37, Tmx2,
Med19, Tbc1d14, Rxrg, Fyco1, Dvl3, Pcdhgc4, Lrpap1, Stk33, Ppp6c, Tubd1, Rps6kb1, Fan1, H3c10, H2ac13, Stk11ip, H4c8, Rex2, Kif16b, Baz1a, Syt16, Ubald2, F8a, Tzmp1, Cdk2ap2, Bcl7c,
Tmcc1, Cdiptos, Cdipt, Mrpl11, Gm4724, Gm2026, Gm14434, Gm14430, Gm14308, Aqp3, Lpar1, Nomo1, Nacc1, Rad54l, Jarid2, Cep350, Cast, Plcxd1, Fam217a, Esrra, Mef2c, Rnf14, Fxr2, C1s1, AI987944,
Gng3, Emx2, Taf5, Sulf1, Kcnj4, Ldb1, Prpf8, Fggy, Dap3, Tfeb, Fam110b, Rpl32, Tmem74, Or5c1, Golga7, Srd5a1, Phrf1, Nsun2, Tspan9, Pcca, Aff1, Arnt, Rrm2, Pcx, Cct8,
Insyn2b, Snx15, Evi5l, Alpk3, Dbnl, Slc37a2, Ccdc77, H4c9, Efnb3, Tcaf2, Zmym3, Topors, Thy1, Tmem121b, Top3b, 3300002I08Rik, Get3, Calr3, 1700030K09Rik, Usp36, Itgav, Rfx2, Pdgfra, Brd2, Nkx3-2,
Gpx1, Wdfy1, Clcn3, Hexim1, Gm45871, Rmnd5a, Kctd1, Gm14322, Srebf2, Snx18, Elp5, Ctdnep1, Arid5b, Ppox, Kcnc3, Exosc5, Bckdha, Cnot3, Mlc1, Gm4925, Arl1, Ankrd10, Trappc6b, Dph1, Apobec2
